Organism: Homo sapiens
Source: Enrichr library OMIM Disease
Set type: genes associated with a disease
Resource: http://www.omim.org/downloads

Genes (14):
CLAM, CEMPJ, WDR62, CDK5RAP2, MCPH1, KNL1, SLC25A19, NHEJ1, CASK, MYCN, STIL, RBBP8, ARFGEF2, ASPM

Set: microcephaly
